lateral floor plate
Danio rerio, Alliance of Genome Resources curated wild-type expression

Portion of tissue that is the lateral part of the floor plate.

Identifier: ZFA:0001256
Parent terms: is a anatomical entity; is a portion of tissue; part of floor plate
Aspect: zebrafish anatomy

Genes expressed here (20):
- foxj1a (forkhead box J1a): (Segmentation:20-25 somites, RNA in situ) PMID:19011630
- gata3 (GATA binding protein 3): (Pharyngula:Prim-5, RNA in situ) PMID:20610488
- nkx2.2b (NK2 homeobox 2b): (Segmentation:14-19 somites, RNA in situ) PMID:17045256; (Segmentation:14-19 somites, RNA in situ) PMID:15582776; 4 more
- myl2a (myosin, light chain 2a, regulatory, cardiac, slow): (Pharyngula:Prim-5, RNA in situ) PMID:29738878
- nkx6-1 (NK6 homeobox 1): (Pharyngula:Prim-5, RNA in situ) PMID:17307034
- cdkl1 (cyclin dependent kinase like 1 (CDC2 related kinase)): (Pharyngula:Prim-25, RNA in situ) PMID:21747697
- tal2 (T-cell acute lymphocytic leukemia 2): (Pharyngula:Prim-5, RNA in situ) PMID:20610488; (Segmentation:14-19 somites, RNA in situ) PMID:17045256; 2 more
- sim1a (SIM bHLH transcription factor 1a): (Hatching:Long-pec, RNA in situ) PMID:20610488; (Pharyngula:Prim-25, RNA in situ) PMID:20610488; 1 more
- foxa1 (forkhead box A1): (Segmentation:14-19 somites, RNA in situ) PMID:18284698
- sulf2b (sulfatase 2b): (Pharyngula:Prim-25, RNA in situ) PMID:33420239
- nkx2-9 (NK2 homeobox 9): (Pharyngula:Prim-5, RNA in situ) PMID:20610488; (Pharyngula:Prim-5, RNA in situ) PMID:21115611; 1 more
- sulf1 (sulfatase 1): (Pharyngula:Prim-25, RNA in situ) PMID:24595292
- shha (sonic hedgehog signaling molecule a): (Pharyngula:Prim-5, RNA in situ) PMID:11493557; (Pharyngula:Prim-5, RNA in situ) PMID:15753045; 1 more
- wnt4b (wingless-type MMTV integration site family, member 4b): (Pharyngula:Prim-25, RNA in situ) PMID:10704875; (Pharyngula:Prim-5, RNA in situ) PMID:10704875
- nkx2.2a (NK2 homeobox 2a): (Pharyngula:Prim-25, RNA in situ) PMID:19737431; (Pharyngula:Prim-25, RNA in situ) PMID:18176560; 8 more
- foxa (forkhead box A sequence): (Pharyngula:Prim-5, RNA in situ) PMID:9655820; (Pharyngula:Prim-5, RNA in situ) PMID:19305393; 2 more
- gata2a (GATA binding protein 2a): (Pharyngula:Prim-5, RNA in situ) PMID:20610488
- foxa2 (forkhead box A2): (Hatching:Long-pec, RNA in situ) PMID:17045256; (Segmentation:14-19 somites, RNA in situ) PMID:17045256; 5 more
- fabp7a (fatty acid binding protein 7, brain, a): (Pharyngula:Prim-5, RNA in situ) PMID:18977412
- gad1b (glutamate decarboxylase 1b): (Pharyngula:Prim-5, RNA in situ) PMID:20610488
